PMC2169177__F10
Homo sapiens, Harmonizome dataset PFOCR Pathway Figure Associations 2023

Schematic view of Ras- and calcineurin-dependent pathways in T cells (Pathway Figure Optical Character Recognition, )

Study: PMC2169177
Link: https://pfocr.wikipathways.org/figures/PMC2169177__F10.html
Set type: pathway

Genes (8):
CD69, IL2, RAC1, RASGRF2, RASGRP1, SOST, VAV1, ZAP70
